# actin polymerization or depolymerization (GO:0008154)

Organism: Homo sapiens
Source: miEAA, GO Annotations indirect mature

microRNAs (461):
hsa-let-7a-2-3p, hsa-let-7a-5p, hsa-let-7b-5p, hsa-let-7c-5p, hsa-let-7d-5p, hsa-let-7e-5p, hsa-let-7f-5p, hsa-let-7g-3p, hsa-let-7g-5p, hsa-let-7i-5p, hsa-miR-1-3p, hsa-miR-103a-2-5p, hsa-miR-103b, hsa-miR-105-5p, hsa-miR-106a-5p, hsa-miR-106b-5p, hsa-miR-1178-3p, hsa-miR-1193, hsa-miR-1224-3p, hsa-miR-1224-5p, hsa-miR-1226-5p, hsa-miR-1233-5p, hsa-miR-1236-3p, hsa-miR-1237-3p, hsa-miR-124-3p,
hsa-miR-1248, hsa-miR-1252-3p, hsa-miR-1256, hsa-miR-125a-3p, hsa-miR-1260a, hsa-miR-1260b, hsa-miR-1267, hsa-miR-1273h-5p, hsa-miR-1277-5p, hsa-miR-128-3p, hsa-miR-1286, hsa-miR-1288-3p, hsa-miR-129-5p, hsa-miR-1292-5p, hsa-miR-1293, hsa-miR-1304-5p, hsa-miR-130a-3p, hsa-miR-130a-5p, hsa-miR-130b-3p, hsa-miR-130b-5p, hsa-miR-1323, hsa-miR-134-3p, hsa-miR-136-5p, hsa-miR-142-3p, hsa-miR-143-5p,
hsa-miR-1468-3p, hsa-miR-148a-3p, hsa-miR-148b-3p, hsa-miR-149-3p, hsa-miR-152-3p, hsa-miR-155-5p, hsa-miR-15a-5p, hsa-miR-16-5p, hsa-miR-17-5p, hsa-miR-181a-5p, hsa-miR-182-3p, hsa-miR-1827, hsa-miR-183-3p, hsa-miR-188-5p, hsa-miR-18a-3p, hsa-miR-190a-3p, hsa-miR-191-5p, hsa-miR-1913, hsa-miR-1915-5p, hsa-miR-192-3p, hsa-miR-193a-3p, hsa-miR-193b-3p, hsa-miR-196a-5p, hsa-miR-19a-3p, hsa-miR-19b-3p,
hsa-miR-200b-3p, hsa-miR-200c-3p, hsa-miR-202-3p, hsa-miR-203a-3p, hsa-miR-204-5p, hsa-miR-2054, hsa-miR-206, hsa-miR-20a-5p, hsa-miR-20b-5p, hsa-miR-21-5p, hsa-miR-211-3p, hsa-miR-211-5p, hsa-miR-2110, hsa-miR-216a-3p, hsa-miR-219b-5p, hsa-miR-221-3p, hsa-miR-223-3p, hsa-miR-223-5p, hsa-miR-224-3p, hsa-miR-2278, hsa-miR-2392, hsa-miR-23a-3p, hsa-miR-23b-3p, hsa-miR-23c, hsa-miR-24-1-5p,
hsa-miR-24-2-5p, hsa-miR-25-3p, hsa-miR-2681-5p, hsa-miR-26b-5p, hsa-miR-27a-3p, hsa-miR-27b-3p, hsa-miR-297, hsa-miR-301a-3p, hsa-miR-301b-3p, hsa-miR-302a-3p, hsa-miR-302b-3p, hsa-miR-302c-3p, hsa-miR-302c-5p, hsa-miR-302d-3p, hsa-miR-302e, hsa-miR-30b-3p, hsa-miR-30c-1-3p, hsa-miR-30c-2-3p, hsa-miR-30c-5p, hsa-miR-3122, hsa-miR-3125, hsa-miR-3126-5p, hsa-miR-3127-5p, hsa-miR-3128, hsa-miR-3129-3p,
hsa-miR-3145-3p, hsa-miR-3150a-3p, hsa-miR-3152-5p, hsa-miR-3154, hsa-miR-3158-3p, hsa-miR-3161, hsa-miR-3163, hsa-miR-3165, hsa-miR-3169, hsa-miR-3177-5p, hsa-miR-3183, hsa-miR-3187-3p, hsa-miR-3190-5p, hsa-miR-3194-3p, hsa-miR-32-5p, hsa-miR-3200-5p, hsa-miR-320a-3p, hsa-miR-323a-3p, hsa-miR-323b-3p, hsa-miR-324-3p, hsa-miR-329-3p, hsa-miR-329-5p, hsa-miR-331-3p, hsa-miR-335-5p, hsa-miR-338-5p,
hsa-miR-34a-5p, hsa-miR-3529-5p, hsa-miR-361-5p, hsa-miR-3613-3p, hsa-miR-362-3p, hsa-miR-363-3p, hsa-miR-363-5p, hsa-miR-3646, hsa-miR-3652, hsa-miR-3658, hsa-miR-365a-3p, hsa-miR-365b-3p, hsa-miR-3665, hsa-miR-3666, hsa-miR-367-3p, hsa-miR-367-5p, hsa-miR-3672, hsa-miR-3681-3p, hsa-miR-3689a-3p, hsa-miR-3689b-3p, hsa-miR-3689c, hsa-miR-371a-5p, hsa-miR-372-3p, hsa-miR-372-5p, hsa-miR-373-3p,
hsa-miR-374a-3p, hsa-miR-375-3p, hsa-miR-377-5p, hsa-miR-378a-5p, hsa-miR-379-5p, hsa-miR-380-3p, hsa-miR-381-5p, hsa-miR-383-3p, hsa-miR-3913-5p, hsa-miR-3916, hsa-miR-3917, hsa-miR-3924, hsa-miR-3926, hsa-miR-3929, hsa-miR-3934-3p, hsa-miR-3934-5p, hsa-miR-3937, hsa-miR-3941, hsa-miR-3944-5p, hsa-miR-3976, hsa-miR-410-3p, hsa-miR-412-3p, hsa-miR-423-3p, hsa-miR-4260, hsa-miR-4267,
hsa-miR-4270, hsa-miR-4271, hsa-miR-4279, hsa-miR-4282, hsa-miR-429, hsa-miR-4295, hsa-miR-4302, hsa-miR-4308, hsa-miR-432-3p, hsa-miR-433-5p, hsa-miR-4423-5p, hsa-miR-4430, hsa-miR-4438, hsa-miR-4441, hsa-miR-4451, hsa-miR-4452, hsa-miR-4458, hsa-miR-4471, hsa-miR-4478, hsa-miR-4483, hsa-miR-4500, hsa-miR-450a-1-3p, hsa-miR-450a-2-3p, hsa-miR-4510, hsa-miR-452-5p,
hsa-miR-4524a-3p, hsa-miR-4528, hsa-miR-4529-5p, hsa-miR-4533, hsa-miR-454-3p, hsa-miR-4648, hsa-miR-4649-3p, hsa-miR-4650-3p, hsa-miR-4654, hsa-miR-4659a-3p, hsa-miR-4659b-3p, hsa-miR-4663, hsa-miR-4676-3p, hsa-miR-4678, hsa-miR-4693-5p, hsa-miR-4694-5p, hsa-miR-4697-3p, hsa-miR-4698, hsa-miR-4717-3p, hsa-miR-4720-5p, hsa-miR-4722-5p, hsa-miR-4723-3p, hsa-miR-4725-3p, hsa-miR-4728-3p, hsa-miR-4728-5p,
hsa-miR-4731-5p, hsa-miR-4734, hsa-miR-4735-5p, hsa-miR-4740-5p, hsa-miR-4747-5p, hsa-miR-4753-3p, hsa-miR-4769-5p, hsa-miR-4774-3p, hsa-miR-4775, hsa-miR-4778-3p, hsa-miR-4786-5p, hsa-miR-4789-3p, hsa-miR-4789-5p, hsa-miR-4797-5p, hsa-miR-4799-3p, hsa-miR-484, hsa-miR-488-3p, hsa-miR-495-3p, hsa-miR-5002-3p, hsa-miR-5002-5p, hsa-miR-5007-5p, hsa-miR-5011-5p, hsa-miR-502-5p, hsa-miR-5089-5p, hsa-miR-510-3p,
hsa-miR-511-3p, hsa-miR-512-3p, hsa-miR-5196-5p, hsa-miR-519a-3p, hsa-miR-519b-3p, hsa-miR-519c-3p, hsa-miR-519d-3p, hsa-miR-520a-3p, hsa-miR-520b-3p, hsa-miR-520c-3p, hsa-miR-520d-3p, hsa-miR-520e-3p, hsa-miR-520g-3p, hsa-miR-520h, hsa-miR-522-3p, hsa-miR-526b-3p, hsa-miR-532-3p, hsa-miR-548a-3p, hsa-miR-548ae-3p, hsa-miR-548ah-3p, hsa-miR-548aj-3p, hsa-miR-548aj-5p, hsa-miR-548am-3p, hsa-miR-548an, hsa-miR-548aq-3p,
hsa-miR-548ar-3p, hsa-miR-548at-5p, hsa-miR-548aw, hsa-miR-548az-3p, hsa-miR-548c-3p, hsa-miR-548e-3p, hsa-miR-548e-5p, hsa-miR-548f-3p, hsa-miR-548f-5p, hsa-miR-548g-5p, hsa-miR-548j-3p, hsa-miR-548o-3p, hsa-miR-548p, hsa-miR-548s, hsa-miR-548x-3p, hsa-miR-548x-5p, hsa-miR-552-5p, hsa-miR-5571-5p, hsa-miR-5572, hsa-miR-558, hsa-miR-5580-3p, hsa-miR-5582-3p, hsa-miR-5583-5p, hsa-miR-5588-5p, hsa-miR-5589-5p,
hsa-miR-561-3p, hsa-miR-567, hsa-miR-5680, hsa-miR-5681b, hsa-miR-5683, hsa-miR-5688, hsa-miR-5691, hsa-miR-574-5p, hsa-miR-584-3p, hsa-miR-586, hsa-miR-590-3p, hsa-miR-593-3p, hsa-miR-599, hsa-miR-603, hsa-miR-6086, hsa-miR-6089, hsa-miR-6127, hsa-miR-6128, hsa-miR-6129, hsa-miR-613, hsa-miR-6130, hsa-miR-6131, hsa-miR-6133, hsa-miR-6134, hsa-miR-615-3p,
hsa-miR-618, hsa-miR-619-5p, hsa-miR-620, hsa-miR-622, hsa-miR-629-3p, hsa-miR-6499-3p, hsa-miR-6501-5p, hsa-miR-6504-3p, hsa-miR-6506-5p, hsa-miR-6513-5p, hsa-miR-6515-3p, hsa-miR-655-5p, hsa-miR-657, hsa-miR-665, hsa-miR-6728-3p, hsa-miR-6734-5p, hsa-miR-6740-3p, hsa-miR-6745, hsa-miR-6748-5p, hsa-miR-6751-3p, hsa-miR-6754-3p, hsa-miR-6754-5p, hsa-miR-6756-5p, hsa-miR-6758-5p, hsa-miR-6763-5p,
hsa-miR-6766-5p, hsa-miR-6769a-5p, hsa-miR-6769b-3p, hsa-miR-6769b-5p, hsa-miR-6778-5p, hsa-miR-6779-5p, hsa-miR-6780a-5p, hsa-miR-6780b-5p, hsa-miR-6785-5p, hsa-miR-6786-3p, hsa-miR-6788-5p, hsa-miR-6790-3p, hsa-miR-6796-3p, hsa-miR-6799-5p, hsa-miR-6801-3p, hsa-miR-6805-3p, hsa-miR-6808-5p, hsa-miR-6809-3p, hsa-miR-6810-3p, hsa-miR-6810-5p, hsa-miR-6815-3p, hsa-miR-6819-3p, hsa-miR-6821-3p, hsa-miR-6826-3p, hsa-miR-6828-3p,
hsa-miR-6832-3p, hsa-miR-6834-5p, hsa-miR-6837-3p, hsa-miR-6841-3p, hsa-miR-6843-3p, hsa-miR-6848-3p, hsa-miR-6849-3p, hsa-miR-6854-3p, hsa-miR-6856-5p, hsa-miR-6857-5p, hsa-miR-6859-5p, hsa-miR-6864-3p, hsa-miR-6866-3p, hsa-miR-6867-5p, hsa-miR-6868-3p, hsa-miR-6868-5p, hsa-miR-6875-3p, hsa-miR-6875-5p, hsa-miR-6877-3p, hsa-miR-6879-3p, hsa-miR-6881-3p, hsa-miR-6883-5p, hsa-miR-6893-5p, hsa-miR-7-1-3p, hsa-miR-7-2-3p,
hsa-miR-7106-5p, hsa-miR-7109-3p, hsa-miR-7151-3p, hsa-miR-7160-5p, hsa-miR-7162-3p, hsa-miR-744-3p, hsa-miR-764, hsa-miR-767-3p, hsa-miR-7853-5p, hsa-miR-8055, hsa-miR-8059, hsa-miR-8069, hsa-miR-8077, hsa-miR-8080, hsa-miR-8084, hsa-miR-8485, hsa-miR-873-5p, hsa-miR-877-3p, hsa-miR-877-5p, hsa-miR-887-5p, hsa-miR-888-5p, hsa-miR-889-3p, hsa-miR-892b, hsa-miR-892c-3p, hsa-miR-9-5p,
hsa-miR-92a-3p, hsa-miR-92b-3p, hsa-miR-93-3p, hsa-miR-93-5p, hsa-miR-940, hsa-miR-942-3p, hsa-miR-9500, hsa-miR-96-5p, hsa-miR-98-5p, hsa-miR-99a-3p, hsa-miR-99b-3p
